GO term: regulation of sulfur metabolic process
Species: Arabidopsis thaliana
Database: Gene Ontology annotations
Description: Any process that modulates the frequency, rate or extent of the chemical reactions and pathways involving sulfur, the nonmetallic element sulfur or compounds that contain sulfur.
Identifier: GO:0042762
Synonyms: regulation of sulfur metabolism; regulation of sulphur metabolic process; regulation of sulphur metabolism
Parent terms: is a regulation of metabolic process
Regulates: regulates sulfur compound metabolic process
Child terms with annotated genes: regulation of glucosinolate biosynthetic process (11); regulation of acyl-CoA biosynthetic process (1); regulation of coenzyme A biosynthetic process (1); regulation of sulfate assimilation (1); positive regulation of camalexin biosynthetic process (3); regulation of isopentenyl diphosphate biosynthetic process, mevalonate pathway (1)
Aspect: biological process
Evidence codes: IMP mutant phenotype

Genes annotated directly (1):
- EIL3 (ETHYLENE-INSENSITIVE3-like 3): acts upstream of or within, IMP PMID:17114350

Further genes annotated to more specific terms (18):
- COAD (4-phosphopantetheine adenylyltransferase)
- WES1 (Auxin-responsive GH3 family protein)
- AT5G22794 (uncharacterized protein)
- AT2G41760 (amino-terminal glutamine amidohydrolase)
- PDK (pyruvate dehydrogenase kinase)
- OBP2 (Dof-type zinc finger DNA-binding family protein)
- MYB28 (myb domain protein 28)
- PAD4 (alpha/beta-Hydrolases superfamily protein)
- CER9 (RING/U-box superfamily protein)
- MYB29 (myb domain protein 29)
- UPM1 (urophorphyrin methylase 1)
- MYB118 (myb domain protein 118)
- MYB76 (myb domain protein 76)
- LIF2 (RNA-binding (RRM/RBD/RNP motifs) family protein)
- AT2G25450 (2-oxoglutarate (2OG) and Fe(II)-dependent oxygenase superfamily protein)
- MYB115 (myb domain protein 115)
- AT1G04770 (Tetratricopeptide repeat (TPR)-like superfamily protein)
- ATSDI1 (Tetratricopeptide repeat (TPR)-like superfamily protein)
